proteolysis
Homo sapiens, Harmonizome dataset Phosphosite Textmining Biological Term Annotations

The hydrolysis of proteins into smaller polypeptides and/or amino acids by cleavage of their peptide bonds. (Gene Ontology, GO_0006508)

Set type: biological term
Association: protein-biological term associations by occurrence of biological term in abstracts of publications describing phosphosite on protein
Measurement: association by text-mining

Genes (223):
CCNE1 CDKN1A ELF3 EIF4E PPP2R5A IRS1 CAVIN1 CDK5 IL2RA FOXC1 MYL12B ZFHX3 MAZ KCNH2 IL1A SMC1A ELAVL1 RB1 H3C1 DCLK1 FBXW8 NFKBIB LMNA SYK ERBB2
MAPT PRKAA2 NCSTN MDM4 GAP43 EEF2 POU5F1 TOP2A PSMA7 TNNI3 GRK2 SRSF5 CFLAR PTTG1 PTPN5 SRF MOS GNAI2 ACO1 KMT5A CHEK2 LGALS3 JUNB SKP2 CDK5R1
SRC KCNE2 SH3PXD2A TELO2 MAPK3 TAL1 XBP1 RPS6KB1 RELA GPSM3 FRS2 ESPL1 CCND1 NCF4 GRIN2B CTNNB1 RARA CDC6 MYBPC3 BBC3 IRS2 CDC20 CCDC6 MYC FBXO31
CLSPN YWHAZ SATB1 PYGM CHEK1 LCP2 CDKN1C ESR2 MFN2 MAPK1 GTF2IRD1 TTI1 IGFBP1 ANXA2 NFKBIE ATP7B STAR NFE2L1 MIP RBPJ TBX21 TERF2 MYB CTNND2 PJA2
CALM1 ATM UHRF1 AKT1 PARVA STK4 NFATC2 AURKA GSK3B HSPB1 PLN MYL9 CCNE2 TLN1 PRKCZ SPHK1 DUSP1 JAK2 NFE2L2 GRIN2A IGF1R PIK3R2 CDK1 PRKG1 USP7
BLNK PPM1B H2AX NCOA3 PHB1 FBP1 STAG2 IFNAR1 CHUK NPHS1 PIK3C2A CHGA RAP1GAP DPYSL2 ELF4 NR4A1 CDT1 CDK2 PAH HNRNPA1 TFAM EGFR WEE1 PCSK9 VASP
MDM2 ADD1 TERF1 BIK DUSP6 SLC6A3 DLGAP5 TK1 KCNB1 CDCA8 TP63 IKBKB CCNA2 PRKD1 PIN1 GRK1 HLA-A EP300 FUS IRF3 INSR NCOR1 BRCA1 HSPB6 CDC25B
TP53 NCOR2 LIMA1 CREBBP CDK10 MMP14 NFKB1 PPP1R1A NFKB2 FOXO1 BLK CD44 CREB1 MITF NUCLEOLIN SLC2A4 NOTCH1 PCNA NFKBIA RPS6KA1 PSMA3 CDC25A ALDOA RBL2 ABCA1
SNX18 DTL GSK3A CD34 NEK11 CHRNG CDKN1B EEF2K BORA PTK2 KLF5 VIM CD74 FOXO3 HLA-B PTPN6 APP CALD1 ALDOB AR PITPNC1 MAPK14 RUNX2
